Organism: Homo sapiens
Source: ChEA3 tissue library, osteoblast
Content: genes co-expressed with the factor in samples of this tissue

Co-expressed genes (300):
ARCN1, ARFGAP3, OSBP, SEC24D, PDXDC1, PRRC1, UBE3C, ZBTB21, NDEL1, ZMPSTE24, SEC24B, SSR1, ELOA, KLHL20, SEC24A, MTDH, EDEM3, TMEM181, FKBP14, COPB2, UTP14C, RAB6A, CTNND1, MTMR9, MGAT2,
RBAK, AMMECR1, AP1G1, KDELR2, USO1, SH3GLB1, SYNC, BTBD7, XIAP, FN1, JRKL, SEC23IP, PGM3, MAPK6, POLR3B, TSLIG3A, HIPK1, SLC10A7, NEMF, GOLGA5, USP47, KLHDC10, TXNDC5, YME1L1, BICD2,
MTMR2, AMMECR1L, SPARC, SEC23A, UBP1, IPPK, CALU, VPS37A, LRP12, RNF216, TMEM263, ZNF155, GNG12, YWHAG, MTF1, SDAD1, SLAIN2, MAP4K5, SSH1, C11orf24, RRBP1, NOMO1, ROCK1, ANO6, SLC35B4,
DHX29, UBR3, MTM1, ZNF217, AFF4, PCSK7, XXYLT1, ZNF41, UFL1, RSPRY1, NPTN, LEMD3, FBXO30, GSPT2, CCDC47, RAB2A, PRKACB, CCDC186, TPM1, PCYT1A, ZNF398, DNAJC3, MFAP3, ZNF597, DNM1L,
PCGF3, TMED7, MAGED1, ZBED4, USP38, GPR75, MED14, USP7, SMURF1, SLC39A6, SHOC2, GOLT1B, NACC2, ATXN1, AL022067.1, FAM120A, MORC2, DDAH1, SRPK2, URI1, MBLAC2, IREB2, ENTPD5, KCTD10, ZFP69B,
TASOR2, SLC30A5, FARP2, FHIP2A, ENTPD7, OXSR1, RC3H2, MTPN, FUBP3, CCDC6, P3H1, TRIP11, DDI2, UBQLN2, KIF5B, BBOF1, SACS, RAB3GAP2, KIF1B, ASAH2, NRBP1, DPY19L3, TADA2B, WDFY1, MPRIP,
LAMC1, EPRS1, STX2, OAT, TMED2, MYO1B, VKORC1L1, FNDC3B, MSRB3, CLINT1, CAMSAP1, ATP7B, SELENOI, ZNF146, WWP1, CDC73, SCYL2, ZNF616, EXT1, ERLEC1, CEP104, WSB2, RPN2, SEC31A, ACTR2,
RAB1A, ARMCX5, C5orf24, ALDH18A1, LYSMD3, RIT1, EXOC5, ZNF134, FAM114A1, FAM168B, ZNF469, ATRN, CKAP4, TMF1, MINDY2, ANKRD52, DLC1, RAB18, TOMM70, JKAMP, PDPK1, IBTK, INHBA, TFCP2, SLC30A9,
RAB10, PRKAB2, CUL1, TRAM1L1, ACTR3, PDLIM5, LASP1, SH3RF1, CMPK1, STK39, E2F3, CHSY1, PAK2, MINAR1, FAM120B, FLNA, ZNF532, SETD7, KDELR3, ACTA2, FERMT2, PPP1R12A, AADAT, CBLL1, SLC39A7,
DICER1, PJA1, TMTC3, CHMP7, USP46, WDR47, ZNF518B, ACVR1, COL5A2, ARSJ, ARHGAP35, KDM5B, ENTPD4, OSBPL9, RNF111, SLC33A1, SEC16A, CUL5, C2CD2, PIGM, TDG, SRP54, SERPINH1, MOB1B, EFCAB10,
PXDN, VCL, PRDM2, ANKRD17, LARP1B, MAML2, BET1L, PLEKHA8, COG7, RNF6, LUZP1, POFUT1, ATP13A3, YAP1, SEC61A1, BX842568.2, TMEM117, STT3A, NREP, TLN1, PIK3CB, MYOF, PHTF2, TM9SF3, ZNF569,
EPS8, SPEN, CCSER2, ATXN1L, ARHGAP1, CUX1, GPAT4, LRRFIP1P1, ARF4, GOLGA4, AMOTL1, SETD2, TAGLN, SLC37A3, VANGL1, ELMOD2, SELENOS, AREL1, SPRYD3, PURB, MBTPS2, YTHDF3, ANO10, RELCH, TNPO3

Transcription factor: ZNF275 (zinc finger protein 275)
